increased transitional stage b cell number
Mus musculus (genes given as human orthologs), Harmonizome dataset MPO Gene-Phenotype Associations

greater number of immature B cells of an intermediate stage between the pre-B cell stage and the mature naive stage; transitional B cells express surface immunoglobulin, and are subject to the process of B cell selection (Mammalian Phenotype Ontology, MP_0008189)

Link: http://www.informatics.jax.org/searches/Phat.cgi?id=MP:0008189
Set type: phenotype
Association: gene-phenotype associations from phenotyping studies of knockout mice
Measurement: association by various assays depending on phenotype

Genes (19):
- FAS (Fas cell surface death receptor)
- PLCG2 (phospholipase C gamma 2)
- VAV1 (vav guanine nucleotide exchange factor 1)
- TNFRSF13B (TNF receptor superfamily member 13B)
- NFKB2 (nuclear factor kappa B subunit 2)
- CD79A (CD79a molecule)
- PTPN22 (protein tyrosine phosphatase non-receptor type 22)
- BMF (Bcl2 modifying factor)
- FLI1 (Fli-1 proto-oncogene, ETS transcription factor)
- PRKCD (protein kinase C delta)
- CD36 (CD36 molecule (CD36 blood group))
- DLK1 (delta like non-canonical Notch ligand 1)
- TRAF3IP2 (TRAF3 interacting protein 2)
- IRF8 (interferon regulatory factor 8)
- BCL2L11 (BCL2 like 11)
- EPS15 (epidermal growth factor receptor pathway substrate 15)
- MS4A1 (membrane spanning 4-domains A1)
- AKAP13 (A-kinase anchoring protein 13)
- PTPRC (protein tyrosine phosphatase receptor type C)
